Organism: Rattus norvegicus
Source: Gene Ontology annotations
Aspect: biological process
Evidence codes: IEA electronic annotation; ISO sequence orthology

Genes annotated directly (3):
- Epx (eosinophil peroxidase): acts upstream of or within, ISO
- Prg2 (proteoglycan 2, pro eosinophil major basic protein): acts upstream of or within, ISO
- Tnfsf4 (TNF superfamily member 4): involved in, IEA; ISO

GO term: defense response to nematode
A response to protect an organism from a directly detected or perceived external threat from a nematode or nematodes, which results in restriction of damage to the organism attacked or prevention/recovery from the infection caused by the attack.
Identifier: GO:0002215
Synonyms: physiological defense response to nematode
Parent terms: is a defense response; is a response to other organism
